# Actinic cheilitis

Organism: Homo sapiens
Source: Enrichr library Rare Diseases AutoRIF ARCHS4 Predictions
Set type: genes associated with a disease
Resource: https://amp.pharm.mssm.edu/geneshot/

Genes (200):
ABCC1, ABCD1, ABTB2, ACOD1, ACTN1, ADORA2A, ADRM1, AHCY, AMPD3, ANXA5, APH1A, ATP13A3, B4GALT5, BAK1, BAX, BCL3, CALR, CAPZB, CARM1, CCAR2, CCDC71, CCL3L3, CCR5, CD274, CD40,
CDK2, CH507-9B2.1, CHMP4B, CHPF2, CLCF1, CMTR1, CTSB, CTSZ, CYFIP1, CYP27B1, DCAF15, DHX37, DHX58, DOT1L, DRAM1, DUSP5, EHD1, EHD4, EIF3B, EIF4G1, EIF5A, ELF4, EPOP, ETF1, FLII,
FLNA, FURIN, G3BP1, GANAB, GATAD2A, GCN1, GPR84, GRAMD1A, GRN, HEATR1, HELZ2, HNRNPAB, HNRNPF, HNRNPL, ICAM1, IER3, IL1RN, IL27, INCENP, ISY1-RAB43, ITGB5, KCNN4, KHSRP, KIFC1, KLF16,
LAMP1, LAP3, LASP1, LILRB4, LMNB1, LMNB2, LRRC59, MAFG, MAN2B1, MAPKAPK2, MCM4, MCM5, METRNL, MGAT1, MICALL1, MMP14, MMP19, MOGS, MSC, MYBBP1A, MYH9, MYO1E, MYO9B, NAA50, NACC1,
NCAPD2, NCAPG2, NCLN, NECTIN2, NFKB1, NFKB2, NFKBIE, NIBAN2, NINJ1, NIPAL4, NOP9, NUP188, NUP205, OASL, OGFR, PDCD1LG2, PDIA6, PES1, PFKFB3, PGAM1, PGD, PHRF1, PI4K2A, PI4K2B, PIM3,
PKM, PLAUR, PLCB3, PLEKHM2, PPIF, PPRC1, PTBP1, PTPN1, RAB35, RAB5C, RAB7B, RCC2, RELB, RNF19B, SART1, SBNO2, SDF4, SEC61A1, SEPTIN9, SHC1, SIGLEC1, SLAMF1, SLAMF7, SLC15A3, SLC1A5,
SLC2A6, SLC39A7, SLC43A3, SLC4A2, SLC7A1, SMG5, SNX9, SOCS1, SOCS3, SPAG5, SPHK1, SPSB1, SQOR, SRC, SRRT, STIP1, STK24, SUPT6H, SURF4, SZRD1, TICAM1, TKT, TMEM185B, TMEM51, TNF,
TNFAIP2, TNFRSF1B, TNFSF9, TNIP1, TPD52L2, TPM4, TPX2, TRAF1, TRAF7, TRIM25, TRIM28, TRIP10, TSPAN4, TUBB6, U2AF2, UBE2Z, UNC93B1, UPF1, VAC14, VASP, VCP, WDR1, WDR5, ZC3H12A, ZDHHC5
